Gene set: PML_GM12878_hg19_2
Species: Homo sapiens
Database: Harmonizome dataset ENCODE Transcription Factor Binding Site Profiles
Set type: transcription factor binding site profile
Association: gene-transcription factor binding site profile associations by binding of transcription factor near transcription start site of gene in cell line
Measurement: transcription factor DNA-binding by ChIP-seq

Genes (2163):
ARNT APPL2 CHAC2 CEP164 ATP6V1G2 CD72 DCAF13 CACNB3 ALG11 CETN3 ADRB1 CRK STEEP1 COA3 CDK11A C16orf46 AAGAB CFAP58 ATAD3A BMPR2 C1QBP BOD1L1 ATXN7L3 ALG14 C1GALT1
B4GALT2 COG2 BRPF1 ARL2BP ARFGAP2 CRLF3 ANKRD36 ARPC2 BTBD1 AHSA1 CARD19 CRTC3 CYP1B1 ACSL4 ANKRD24 CMSS1 APPL1 ASNS ABTB1 CCDC51 CDC23 ILRUN ART3 AMMECR1L ADCY3
C19orf12 NICOL1 CA11 BFAR CMTM6 ATRAID CNR2 GPAT4 CNR1 CDK5RAP3 CRYZL1 ANAPC2 BMAL1 AANAT COX5B BUB1B TMEM273 ADIPOR1 AKAP11 CA5BP1 CLNS1A CYB5R2 CMKLR1 CCDC78 ATP6V0E2
ADH5 ATP1A1 BRMS1 ABCE1 GON7 CCNJ COL9A2 ATP6V0D1 CASP9 AGPAT1 CEP295 CDK16 ABI3 CNOT1 SLIRP-OT1 ALOXE3 CDCA8 ACKR3 CHIC2 CHPF2 CLK1 CCDC127 CNBP ANAPC11 EOLA1
CRLF2 COX14 CIRBP BCL11B TSLIG2 MIR1915HG CATSPERD TLE5 CHFR CLN8 CCDC102A CSTF2T CHTF18 BTBD10 C11orf65 CTDNEP1 ALDOA CXXC4 ATP5PB CREB3L2 ASB16-AS1 BLOC1S3 CD82 CD164 ADRM1
CNNM4 ARAP1 ARV1 ARL5A ABHD13 CRY1 CDC40 CANX AGFG1 CFAP410 ARHGAP12 ACYP1 CCNK CLASRP ZNG1C AHI1 APEH ABT1 CACNB1 BRI3BP AKTIP COX20 CAMP CDC42EP3 ATP10D
CA5B CCDC15 CHRNA6 ATG5 CD38 CAMKMT CTCF CTSC CDC14A CIC CSTF3 ANXA4 CALM2 COX10 CORO7 CEBPG CLEC16A CDCA4 ABCA2 CHD4 C1orf74 CBX4 AP3M1 AIMP1 ATG4C
MTRFR ARFGEF2 C8G ATP1B3 CYB5D2 CENPV CEP162 CDADC1 CAPN1 CINP CCDC92 DCLRE1A CD274 CEP76 ACBD5 ATG3 CCNF B4GALT4 CUX1 BRAF C18orf32 ACY3 MIR3667HG ACTN4 AMDHD1
DCAF12 SAMTOR CDC25B PAXX DAP CROT ATM CEP44 ANKZF1 CASD1 CTNNBL1 CREB3L4 DAGLB ABCF3 ARHGAP11B ARHGEF12 BCL2L2 CLSTN1 ASNSD1 FIRRM CDR2 ABHD5 C16orf95 CYS1 CENPQ
CD320 ACOX3 ARSA CERS2 ARF6 COQ7 AP1M1 TMEM268 DAZAP1 C2CD3 SHFL AHR AQP11 DOCK8-AS1 AKIRIN2 INTS13 CRELD2 C2orf68 BRAP DBR1 HROB ARRDC1-AS1 CREM ASB3 CUL1
TMEM267 ATAD2 ACER2 AKAP17A AK8 CCDC82 C22orf46P CFLAR DMAC2L XTBD1 NCBP3 CRELD1 DCDC1 C4orf46 CSDE1 CLMB AEBP2 ODR4 CDK12 CHRNA5 ATL3 ARHGAP1 CYB561D1 CALCOCO2 CYP20A1
RLIG1 CFAP61 ASPHD1 CNNM2 CSK BCL7C ATP5F1B ALG2 ATXN7 ABCD2 AKT1 CS CSRNP1 APOBEC3B CRY2 CCZ1 ABCF2 CCDC141 BTBD7 YWHAH-AS1 AMN1 ACTMAP CPT1C CES2 CCT3
CCDC34 CDC27 CENPU AP3M2 BRMS1L CDCA3 CLK4 BTN3A2 CDC7 CHAMP1 C1RL CLTA CLDND1 ADA CEP97 BORCS7 BBC3 CATSPERG ADNP2 C12orf60 ALDH6A1 CIAO1 AEN BROX ADAT1
CAMKK2 CTSH AGAP3 DNAAF8 CENPE ALOX15P1 CDKN2B-AS1 C15orf62 CNEP1R1 DCPH1 ARHGDIB CCND3 CEP85 CDK8 DAD1 BRWD1-AS1 C10orf95 BCL2L13 AKAP1 C9orf43 CPAP CCDC38 ANKRD16 CHD9 ACTR3C
CDC42 CMTM3 BKGD LINC02913 CCDC106 ATG101 DCAF8 CDK5RAP2 AP1S1 CCSER2 ARL11 ABHD14A-ACY1 CDKL5 COG8 TEDC2 FREY1 C8orf76 ADAM17 CTNS ACSM3 ANKRD13A ALG10 ASB8 CFDP1 CFLAR-AS1
CCDC142 ABCA17P ARGLU1 CREBRF CEP70 COPS6 CCZ1B ASB7 CTTNBP2NL ATP13A1 ARTN RTRAF AMD1 CD44 CALM3 CEBPZ AIG1 BLCAP CHMP2B BNIP2 CD63 CENPN BCAT2 ANKS6 ATG16L1
AMACR AMOT ARMCX5-GPRASP2 CSF1 CABLES2 AMER1 AIM2 CTH ATRIP B4GALT6 MIA2 CDKN1B ATF2 ASTE1 CBR3 CD2AP BST2 ADSL BSG CDIP1 DBF4B PEX39 CHTF8 COX5A C2orf69
ALG10B ARHGAP30 DCAF4 C21orf91 ERG28 ARID1B ARL6IP1 CDK5R1 C12orf42 CTRL CLPTM1L AQP3 BEST4 ATXN7L3B CAMK1D CPEB4 ASL BLOC1S4 C20orf96 STMP1 CHKB BAK1 CARS1 ATAD1 BLOC1S2
ATP6V0A1 AP2A2 AREL1 ANKAR ABCD3 APC CCAR1 CRIM1 CACUL1 CUL7 ARHGAP10 CDK1 C4orf33 ARID3A CIPC CHST7 BRWD3 C15orf40 CDC25C ASB2 CELSR3 DCLRE1B AP1S2 CTDSP1 CSNK1G3
CYTH1 ABCA5 ASPSCR1 ATXN3 CASC3 ATP6V0CP3 APEX1 APBB3 VPS35L C3orf38 CTSB POLR1G CDK4 CXorf38 ABHD12 JAML CCDC6 ACSL5 BRF2 BCOR ARHGAP22 C6orf120 ATP5PD CUL3 ASXL2
CD200R1 AGAP11 CTSO HDIP1 ATP5F1D COX17 CFL1P1 CMBL CDK13 BHLHE40 ARRDC3 ADAM8 CCDC22 CNPY4 CAMSAP2 ANGPTL6 CYP4V2 CMAHP CENPF AATF CD2BP2 CTDP1 CCR1 AGO1 BCL7B
CDKN2A BIRC5 APLP2 CARF ALDH16A1 BPGM CHST10 CNST ACAT2 ARHGAP19 ANXA5 ARID5A C3orf18 ADARB2 ABHD15 CRIPT DCAF11 SLF1 CCDC43 C1orf54 CD81 APIP CDK7 ANG UTP4
CARS2 BOLA1 DBN1 ARPC4-TTLL3 C1orf35 ARMH3 AP4E1 CDCA5 CIART AK7 ADPGK CDK10 ARMCX4 CHMP7 BBIP1 CCDC12 CKS1B BTBD19 BLOC1S5 CHEK2 BTK CDK11B AHSA2P APAF1 CDC37L1
ATG2B BTF3 ALDH4A1 CATSPER4 ATF6 CHMP6 CALM1 ACO2 C22orf23 ACSS1 ADPRH AARS1 ANAPC5 CD22 MAPDA CDKN3 AMPD2 COMMD3 CFAP68 ANLN CFAP36 CERS5 CEP19 C19orf73 HAPSTR1
C1orf53 COPRS CKLF CNN2 CYREN APOLD1 CHORDC1 CLINT1 CD53 FAM174C AFG3L1P CARD11 BORCS6 CLDN6 CZIB COPA CWC22 CCNI2 SMIM29 CNIH1 CLCN6 ABHD3 COA7 APP CACFD1
CD80 ARSB CYB5D1 ACOX1 AAK1 BIN3 C2orf76 AZIN1 CGRRF1 CNTD1 COLGALT2 CHMP5 ADORA2A BARD1 BBS2 ANKMY2 C6orf62 CDIPT BICD1 CD69 CCDC137 BCAS4 ACOT4 CDIN1 CENPM
AMT ATF1 CDK2 ATE1 CD74 CLCN7 ACSL3 CFAP52 CLN5 GRK3 CD40 ALG1 CLEC17A CFAP210 ANKRD37 NOPCHAP1 CORO1A AUNIP BLVRA CEP152 CPEB3 C17orf100 CLDN12 ARIH2OS C1orf174
FAM241A CAMSAP1 APTX BSCL2 AGGF1 COA6 CLIC2 ACAP3 CYTIP CCNB1 ABCA11P BAG5 ARHGAP15 CAPS2 CTTN CCDC144BP ACRBP C9orf78 ABCA3 CEP63 C4orf36 CCDC7 CAPZA2 ABHD8 CLMN
CDC6 ANXA2R ARPC3 ACTR1B CHD6 ADM5 ARL3 AFF1 CHTOP ALKBH4 CCR9 AKR1A1 CNIH2 CEP68 CCDC86 ARL8B CCDC97 ADAM10 CRIP1 CRCP SHLD1 ADD1 ARRDC1 CD47 DARS1
CISH CAMK2G COG4 CENPI BABAM2 CHAF1A CCDC32 ARID5B AGK FNDC11 APOL2 CRADD ASPM RNF32-DT CASP8AP2 DAPP1 ARPC1B ATP5MC3 BRK1 CBX1 COX11 ADAM9 ANK2 CD68 CYB561A3
CTSA CHPF CENPS-CORT CCDC157 ANKRD10 ANXA6 COQ3 ANP32A ADISSP CARHSP1 BTBD6 AAAS ANKRD12 ACTR1A CENPO CAST ARMC5 AAMDC C6orf89 ATP5PO SELENOH CHMP4A CCNC C9orf72 BEND6
CCR5 C1D ADGRE2 ARPC4 CCDC117 B9D1 CLSPN CD55 ANP32E CD99L2 CBX7 CPNE8 BASP1 BAG4 CHSY1 CEP350 AAR2 AP2A1 COG1 COX7B CSTPP1 ACOT13 CANT1 ADAT2 EPCIP-AS1
MCUB CPD ARL2-SNX15 ARPC5 SNHG32 APLF CCR10 CNPPD1 COQ10B ALMS1 DAG1 CALR3 CCT6B CCDC50 CKS2 BMPR1A ALG6 RPP38-DT NOCT ANKRD42 CASKIN2 ATP5MC2 ACTL10 AKAP8 CYFIP1
ABCC1 CSTF2 ALG3 CD6 AHDC1 CCDC146 AKR7A2 CDKN2B CYSRT1 CIT ATP6V1G1 DEPP1 CORO1B APOO BLK ANKRD13D CMC1 B4GALT3 BBS5 BRCC3 CYP46A1 CXCR4 GOLM2 BCAT1 RMC1
BZW1 CSNK1A1 CLUH ARL14EP ARF1 CCDC88A ADCK5 BCL2A1 C18orf54 CLDN1 ACSF2 CLTC CPTP BATF ARL10 CAMTA1 NDUFAF8 ACBD6 CD5L COMMD8 ACAA2 ALG8 ARL6IP4 CD14 ABCD4
AGBL5 ANP32B SVBP ATP6V1D C2CD2 CSTF1 CFAP69 ANKLE1 ALKBH1 ANKRD33B CYB5A CPPED1 CCDC124 MISO1 ALKBH8 CSRP1 CBLN3 TWNK ARL16 COIL ADAR BAG3 CCNG1 BDNF-AS CCDC80
CENPB CPNE7 ATF4 CPLANE1 AKT1S1 CBFB CENPA CFAP70 SPOUT1 TMEM250 BNIP1 APOBEC3H COMMD5 ATP5PF CCDC167 CLIP2 MTRES1 CLIC4 CD300A AMIGO3 CTBS CCDC102B C9orf85 ABRACL CCS
BTAF1 CPT2 ARHGEF2 CAB39 MIX23 CDC16 DNAI7 BECN1 ACOT9 BAZ2A CCDC13 AIFM2 AGPAT4 ACSL1 BTN2A2 CYP7B1 ACTA2 CENPL ARMCX5 PCOTH ARL4A ARL2 FAAP100 CHMP4B CHURC1-FNTB
ATF7IP2 CREBBP B3GNT7 CCDC110 CALU DNAAF19 CCDC152 BCAP29 CWF19L2 ATG2A CDC20 BRIX1 CHCHD4 C1orf159 AP5S1 PLEKHG7 ADAM22 CCAR2 AVL9 CFAP119 ATXN2L SPMIP4 DCAF15 CRYZ CCNH
ATF7 BRD9 ADPRM COA4 CEP135 CIAPIN1 CBX3 BOLA3-DT CACNA1E APOBEC3C ARMC6 CR1 CABYR CRBN RIOX1 CXCR3 CUL5 CMTR1 ANXA2 ATP11A ARK2N B3GALT6 AKAP9 AP1B1 CWF19L1
BAD CDK19 ACAA1 CEP41 ATP5MJ CLOCK RTL10 CDH24 DCAF17 ARHGAP4 CBFA2T2 AACS BPHL DCP1B MYG1 LIAT1 AKAP10 RBIS CFAP57 CCNE1 AGA CNPY2 CC2D1A CXCR5 CCDC93
CDKN2D CHCHD3 ACADVL C2CD2L CCDC159 BAG2 BLVRB CFAP97 CHCHD5 EOLA2 C19orf53 DCP1A CCT7 CD1D NAXD ANAPC15 API5 ATP5F1C DCAKD CRYL1 BAHD1 COX19 ACYP2 CALCOCO1 ATP8A1
ARHGEF39 CAAP1 CBL AP1G1 COG6 B4GALT7 ANKRD11 CALHM1 ADAMTS6 CENPC CTNNA1 ALG13 ACOT8 ANKHD1 CENPT ATRN CTU2 ARFIP2 ACTL6A ATAD5 CYBRD1 ATG4B ATPAF1 ATP8B3 BBS10
BLZF1 CHEK1 AUP1 CLPTM1 CABIN1 BRICD5 CCDC18 ATF5 ASPH CHD8 C1orf52 ANKRD34A CLYBL AHCYL2 CLP1 ATP6V0C ANKRD13B C11orf68 BCKDK APPBP2 CHCHD10 ABCB7 BCL2L12 CEACAM1 AFG3L2
C1orf220 CEND1 CERS4 BAIAP2L1 CCDC62 BCKDHA CUTC GET3 COMMD6 CCDC174 CYP2U1 CCDC28B ATXN7L2 ASH2L CFAP263 CCDC122 CHD3 ACAD10 CRLS1 CPSF4 CCDC83 QTGAL CEP89 ANAPC7 ADM
ADCK1 CD58 CAMK4 CDKL1 CNIH4 ARF4 CCDC88B ADI1 TRAPPC14 AK2 CARD8 CCT6A C8orf33 AGPAT3 COPG2 CCT6A3P CTNNAL1 ASF1A CLTB CDT1 ABHD14B DIPK2A CDC5L CFAP20 C2CD5
BMS1P4 ALKBH2 C5orf63 ANAPC4 CNTNAP1 CMC2 C5orf34 ATP6V1C1 BUB3 AKAP8L ACP2 FERRY3 DGLUCY CCDC138 ATP1B1 BBS1 ABCB10 ATG14 TIMM29 CFAP206 ACAP2 ADK AP5M1 CYTH2 ABR
ATG4A ACAD9 DBT C12orf75 DCBLD1 BTRC CMTR2 ATP6V1A ATP5MF-PTCD1 ARID3B ARHGAP21 DALRD3 COMMD10 PHAF1 BMP2K ANKRD28 CNP CNOT6 CPNE1 CHCHD1 CTDSPL2 CD46 ARHGAP31 UQCC6 BCL2L10
CASP6 DCAF16 AIRIM CCNDBP1 AP1AR CYB5R4 CSTB BTBD2 B3GNT8 ABL2 AGBL2 CCP110 CORO1C C17orf75 JHY CYTH4 CFAP184 ANKRA2 BIRC3 BANF1 COL19A1 C11ORF48 BTN2A1 ATAD2B CATSPERE
CHP1 ASCC1 CNOT7 CUL9 BCAS3 COX7A2L CSNK1G1 ABL1 ASCL1 ARHGEF18 CMC4 ARSK CAT LINC02909 COPG1 BRCA2 ACTR8 CPT1B CFL1 ABCD1 CHKA CIRSR CNOT10 ALG5 DBI
CAMTA2 CSNK1G2 ARHGAP18 BRCA1 COA5 CYB5B BRPF3 BRWD1 ABCA7 C9orf40 CD27 ANXA7 CNOT2 ABHD6 C1orf122 CASP3 FSAF1 C8orf44-SGK3 CAPNS1 BIRC2 DBF4 ARFRP1 AGPAT5 CCDC121 CUL4A
ANAPC13 DCAF5 CCNYL1 ATP9B VPS50 BICDL3P CCT5 CCDC59 ATP2C1 BANP ADCK2 ABCC4 ANKRD26 AQR LY6S-AS1 BCLAF1 ASB6 CD79B CNNM3 ARMH1 CYB561D2 CYB5R1 CENPW AFTPH ACTR5
CLCF1 CKAP5 BAX C5orf52 B3GAT3 AP2B1 ARSG ANKRD27 CSNK2A1 DACT3 AP5Z1 CHUK PRXL2C CDV3 CTSS ARHGAP33 ALKBH5 AK9 CCL4 BZW2 COX15 CABLES1 C19orf48P AURKAIP1 CYTH3
CHD1L ABLIM3 AP4B1 CIITA ARL13B ATXN1L CBY1 BICD2 CLASP2 CCNB1IP1 BPNT1 CGGBP1 BRD3 CLIP1 BTLA ACP5 CEP120 ATP2A3 CCDC69 CEP57 CXXC1 CCNT1 ATP5MG ADGRF3 CCDC107
CBX6 ARFIP1 BAZ1B ATG13 CR2 ABCB8 CUL2 CDK9 CFAP298 CCPG1 C15orf61 BMF C14orf119 CRTC2 CORO7-PAM16 AIP COQ8A ASCC2 ANKRD49 COQ10A VMA22 TEDC1 CCT4 ANGEL2 B3GALNT2
COQ9 BCL2 CIRBP-AS1 CYC1 QNG1 CHMP3 ANAPC10 D2HGDH CD151 CD79A ATP6V0E1 AHCTF1 ANO9 CAPN7 CFP SPINDOC CBFA2T3 MOSMO ATP1A1-AS1 CCDC87 ANKHD1-EIF4EBP3 ASH1L C5orf15 CDKN2C ATMIN
CDKAL1 CCL5 GPR15LG CD99P1 ATP5MC1 ABHD17A ATR DBIL5P CASP10 CCNT2 ATG10 DBP CEP83 C1GALT1C1 ACAD11 ATG9A C22orf39 COQ8B COG7 B2M ANAPC16 COMTD1 ADAM19 CREB1 CYP27B1
ODAD1 ARHGAP9 BRIP1 ARHGDIA C12orf43 C3orf62 APH1A ABCB6 AGPS CAMK2D C8orf82 ARHGAP17 ASB1 CFAP53 HIKESHI COMMD4 AGMAT ARID4B ALG12 BCCIP WASHC3 CCL25 ACADS APBB1 CASP2
AMZ2 BCL2L2-PABPN1 CMAS CHURC1 COA8 CD59 CLN3 AAMP AOPEP COG5 ATG7 CHST12 AP4M1 CRAT ADAT3 CXorf58 EPOP DMAC2 CBR4 ABHD17B ALAD ARMC12 ATP5IF1 COX6A1 CHCHD7
CAPZA1 COMMD9 CDS2 ABAT COPS3 BNIP3 ATG12 ARMC7 NAXE ARAP2 CHERP CEP250 CPSF6 CPEB2 CYCS HDHD5-AS1 DAP3 ARRDC2 ACTG1 CTNNB1 CERS6 CDC123 CFAP276 COPS7A AZI2
CLIC6 CD70 C5orf22 BABAM1 ATP11B C2orf15 BNIP3L CCDC171 CLPX AP3S1 CNOT3 CLCN2 ARPC5L CHD2 ATP5F1A BLOC1S6 BET1 C2orf42 ANKRD44 ANKRD36B AP2S1 DAPK1 CISD1 CSAD C1RL-AS1
CUEDC1 ABCB4 DCAF10 ACTR3 SGF29 AMDHD2 ATOX1 ABCC10 CLNK KYAT3 CEP85L AASDHPPT CENPP ARRB2 BOLA3 YJU2B BAZ2B CNOT11 C9orf163 ABI2 INTS15 BET1L AIMP2 CLCN3 CDKN2AIP
CHST2 ALS2 CYSTM1 C19orf47 CSPP1 CHLSN CDHR2 ANKRD17 APRT AKIRIN1 CREBL2 CCDC61 AGPAT2 ACP1 CRABP2 CKAP2L CNOT8 ALCAM C8orf44 CAND1 COL5A3 AFMID BBS4 BPTF APEX2
ABTB2 BMI1 CD200 CLDND2 IL40 ARMC8 CCDC71 ANAPC1 ATF6B ATL1 BIN2 CCDC9 ATAD3B ZNG1E C1orf50 COQ6 CNTROB ZFTRAF1 RUSF1 CCDC90B C22orf15 BYSL AVEN CNPY3 C11orf58
CCDC66 C16orf86 ADIPOR2 COPE COPS2 APOBR BRI3 CHST14 AGER ATIC ACLY CAPRIN2 CTPS1 CYB5R3 ARL8A ALAS1 AGBL3 ANKRD31 CENPBD1P CENPK COMT COLGALT1 AGO3 CDK6 KNL1
FMC1 AFF4 CAGE1 CDC42SE1 ATF3 CAHM CLASP1 ARHGAP19-SLIT1 ACTR10 CLPB ARL6 ARIH1 BCS1L CAPRIN1 GPRASP3 TRMO CCDC186 CNDP2 C17orf58 AOC2 AKAP13 ATP2A2 CACTIN CYB561 AP3S2
CRYBG1 CASP4 CEP290 CNN3 ANO8 CYP51A1 CTC1 CCNA2 SPACA9 CREG1 CLIP4 CBLL1 ADGRE5 COASY CWC25 DAZAP2 CCDC126 CCNB2 ARFGAP3 BEND3 AP1G2 AP3B1 C18ORF21 CERT1 ALYREF
RHEX AGO2 ARMCX6 CORIN AGFG2 ATP2A1 CDH17 CD226 C19orf25 BBS9 CEP192 APOM BRAT1 ANXA11 ARPC1A ABHD18 AP2M1 CREBZF ATP5ME ADGRG5 CDK2AP2 CCDC77 DCAF7 ADD3 ALDH1B1
CLSTN3 ANKRD40 CIB2 BCL10 MTNAP1 CORO2A COX7C ANKFY1 BUD31 BOP1 INAVA C1orf56 CFAP418 ACTRT3 ADPRS CHAF1B CCDC134 CEMP1 ATP6V1B2 CDNF CBX5 CYFIP2 ARF3 CASP7 C6orf52
CERCAM CALR CDC42SE2 CARINH ARHGEF17 ARID4A CCL22 ACD CLCN4 ATP6AP1 ATG4D ARFGEF1 ACTR2 ARHGEF3 BCDIN3D ARF5 AK4 CA13 TEKTIP1 CHM BLNK ARMCX2 AKR1B15 BBX C1orf216
CDC37 BMAL2 ANKRD46 CKAP2 CATSPER2P1 ALDH9A1 C16orf54 B9D2 BAZ1A CLN6 CREB3 IFT38 ARFGAP1 BORCS7-ASMT ASMTL-AS1 COX4I1 ZNF22-AS1 CCNG2 CAP1 COPS8 APBA3 ACIN1 ACTR3B CCDC57 YJU2
ANO6 ASPHD2 C11orf71 CCNE2 ATXN10 BTG1 ARMCX3 COG3 ACAT1 CLECL1 APOBEC4 CNOT4 CCSER1 WDCP ARL15 ARL6IP6 BOD1 BIVM COPZ1 BLMH BORA ACADM CD48 CITED2 BLOC1S1-RDH5
CDC26 BCAP31 CAPN10 BUB1 AP3D1 CUTA CDKL3 ARMC1 ATP13A2 CDK5 BCL2L1 CTBP1 CHMP1B ASAH1 APMAP AURKB CEP57L1 ACOT7 CTBP1-DT BLOC1S1 ANKRD13C BAP1 KYAT1 APH1B CCNL2
BRME1 CISD2 DCLRE1C AASDH DBNL AK3 COQ4 CUEDC2 COX6C CHRAC1 INTS11 ACBD3 C20orf144 CCDC85B ATP5MF CIB1 ARPP19 COPB1 CNOT6L APOBEC3G KICS2 COPS7B CFL2 CSGALNACT2 CWC27
ATP7A COA1 AFF3 ACADSB COX7A2 CRKL COPS4 CAB39L COMMD3-BMI1 ABI1 CLPP ATP6V1H ADCY4 ARID1A EMSY CDCA7 BLM HPF1 C7orf25 BLOC1S5-TXNDC5 ACAP1 CAMLG ABHD4 CCDC24 MACIR
CPSF2 AP1S3 CPS1 ATPAF2 ADNP ATP5F1E AKAP5 ANKRD52 ARL1 ANKIB1 CDCA7L BBLN BDP1 BBOF1 BANK1 ARMC9 TASL ASTL B4GALT5 ANKRD54 COMMD2 BCAS2 BCL3 CCSAP ATP6V0B
AKT2 ATP6AP2 ATRX APOOL AHCYL1 AARSD1 AP4S1 C12orf57 CSNK1D CTSW CTSZ AGTRAP CRYBB2P1 COTL1 CMPK1 ACCS ALKBH3 CCT6A2P ATP6V1F CD86 B3GNT2 AMZ2P1 BTG3 ARAF CCNI
C14orf93 COQ2 CTPS2 ADAM15 ATP6V0A2 B3GNT1 DARS2 APBB1IP CTNNBIP1 ARIH2 CASC2 CRTAP C21orf58 COMMD1 ODAD3 ALDOC CD37 CRTC1 CHST11 CWC15 BSDC1 CC2D1B DCAF6 RMP64 ALKBH7
CLCC1 BACC1 CISD3 CYBA CCDC14 COX16 TOP6BL CDC34 CCDC163 CEP55 BTD CEP78 ARHGEF1 ALG9 CYLD CEP104 CAPZB NKAPD1 CDON LTAP1 DAAM1 CDC42EP2 MICOS13 ANGEL1 CBLB
CPSF3 ACP6 CKLF-CMTM1 CDCA2 ABHD2 APOL6 CSE1L ANKLE2 BBS7 GATD3 COX6B1 CPSF1 RAB5IF B3GNT9 CCDC42 CARNMT1 COLEC11 ACACA AZIN2 CST3 CENPS ABCC5 CDK17 ABLIM2 BUD13
CBX3P2 CACYBP CPOX ADSS2 AGTPBP1 ACER3 COX8A ALDH3A2 C11orf24 ADO DAPK3 B3GALT4 CFAP20DC REX1BD CLEC2D ABHD10 CHMP1A SPRING1 ASCC3 C19orf44 ANKS3 ATN1 CEPT1 CCT2 C11orf91
DORIP1 C5orf24 COQ5 AARS2 AURKA ACAD8 DEMA1 CC2D2B CDK5RAP1 ATL2 ACOT2 FIMP1 CELF1 CDKN1A DANCR CEP95 ANKS1A CCND2 ATP6V1E1 CDPF1 APBB2 DCK DCBLD2 AVPI1 CSNK1E
ADHFE1 CCDC88C CHMP2A AXDND1 CENATAC CD52 CSRNP2 CHKB-CPT1B COX18 PIERCE1 ASAH2B APOE COL6A4P1 AMH CCDC47 MRNIP CD83 ARCN1 ALKBH6 CTNND1 CEP170 METTL26 BTF3L4 CD19 AKR1B1
ASF1B CCDC150 CLHC1 CRACR2B CAPN15 ARL6IP5 VSIR CCL3 ACTN3 AGL BIRC6 CCNL1 CDK14 APOA1 GRK2 CDC25A ARL5B BCL6B CLK2 CPSF7 ARID2 CBR1 RIMOC1 ACSF3 CTR9
ATG16L2 MAIP1 COPS5 CTDSP2 TRIR ARMC10 APOBEC3D AICDA CARM1 ASXL1 CASP8 B4GALT1 CYB5R5 ABHD14A ABCA12 CHCT1 BCKDHB CCDC28A CTU1 ATF7IP ACTR6 CCDC25 ANTXR2 ABHD11 AKIP1
BMS1 ATXN2 CAD CCM2 ANKRD39 CACNB4 ACY1 ALDH18A1 CYBC1 CCDC71L C10orf88 CENPH PRMT2IP CHCHD2 FAAP24 CYP2R1 ATP7B BAG1 BATF3 CCT8 CDC45 BTBD9 PALM2AKAP2 CEP131 CALHM2
BCL7A BRD8 ATXN1 COPB2 AIDA ALOX5 CIDECP1 CXXC5 AIFM1 CDC73 ALDH5A1 CDAN1 CRACR2A
